Gene set: Decreased Prepulse Inhibition MP:0009142
Species: Mus musculus
Database: Enrichr library MGI Mammalian Phenotype Level 4 2024
Set type: genes associated with a phenotype
Resource: http://www.informatics.jax.org/

Genes (409):
Abca13, Abcb9, Abce1, Abi2, Adgrv1, Adnp2, Adra2a, Afdn, Aire, Akt1, Aldh3a2, Ambra1, Ankrd11, Aoc1, Apeh, Aplnr, Arhgap31, Arid1b, Arih1, Arl8b, Arrb1, Asap2, Asic3, Aspa, Atf7,
Atg4b, Atp1a3, Atp5f1b, Atp6v1c1, Atp8b1, Aven, Avpr1a, Bace1, Bach2, Baiap2l2, Bcorl1, Bex1, Bicd1, Bicral, Bptf, Brd4, Bscl2, Cacna2d1, Cad, Camk1, Camk2b, Caskin1, Caskin2, Casr, Ccdc30,
Ccdc88a, Ccdc9b, Ccsap, Cdca7l, Cep19, Chd2, Chmp3, Chst3, Cib2, Ckb, Clcn1, Clic5, Clk2, Clmn, Cln6, Clvs1, CNTNAP5, Col9a2, Colec12, Comt, Cops7a, Crbn, Crybg1, Cs, Ctc1,
Ctnna2, Ctnnb1, Ctsa, Ctsc, Ctsk, Dars1, Dbndd2, Dctn6, Ddx39a, Dennd2d, Dgcr8, Dhfr, Dhx15, Dhx58, Disc1, Dlat, Dpf3, Dtnbp1, Dtx1, Duox2, Dusp16, Dvl1, Dym, Ebf1, Edar,
Ednra, Efr3b, Eif2a, Eif2s1, Elmod1, Emilin3, Epha5, Eprs1, Eps8l2, Ercc3, Evc2, Eya1, Ezh1, Fabp7, Fam117a, Fam135b, Fam162a, Fam53b, Fbxo9, Fgd5, Fgf20, Fitm2, Fkbp10, Fmnl2, Foxn3,
Foxo3, Frmd5, Frrs1l, Fxr2, Fzd3, G3bp1, Gabra3, Gabra5, Gabrq, Gad2, Gatm, Gdpd5, Gipc3, Gmppa, Gnb1l, Gne, Gpcpd1, Gria1, Gria4, Grik4, Grin1, Grm8, Grxcr1, Gsk3b, Gstm1,
Hdc, Hif1an, Hip1r, Hipk3, Hivep1, Hivep2, Hmgn1, Hmgn3, Hmgn5, Hnrnpab, Hook3, Hoxa2, Hunk, Hyls1, Idh1, Ifi44, Ifng, Igsf21, Il20rb, Iqsec3, Itsn1, Jade2, Kalrn, Kank1, Kcne1,
Kcnq2, Kdm3a, Kdm3b, Kif13a, Kif3b, Laptm4b, Lats1, Lbr, Lef1, Letmd1, Lgmn, Limd1, Tbx1, Lmcd1, Lmo1, Lmod3, Lonp1, Lpar1, Lpin2, Lrfn2, Lrrc2, Lrrc7, Lrsam1, Lyst, Maf,
Mamld1, Map6, Marveld2, Mat2a, Pcm1, Mboat1, Mboat2, Mcidas, Mdk, Mecp2, Meis1, Mgmt, Mib2, Mical2, Mid1, Mipol1, Mir34a, Mllt6, Mmp2, Mogat2, Mov10, Mpz, Mpzl1, Mreg, Mrm3,
Mta3, Mag, Mtmr10, Mtmr3, Muc5b, Myh1, Myo6, Ncald, Ncam2, Ndrg1, Ndufb9, Nedd4l, Nek1, Neurod2, Nhlh1, Nin, Nlgn2, Nme6, Myc, Notch3, Npc1, Nptn, Nrcam, Nrg3, Nrp1,
Nrsn1, Nrxn1, Ntrk2, Ogfod3, Opa1, Id3, Osbpl8, Oser1, Otoa, Palm3, Panx2, Patl1, Pbrm1, Pcdh9, Pcgf3, Pgc, Pgpep1, Phyh, Pak1, Plaur, Plcb1, Plod1, Poc5, Pomk, Ppara,
Ppm1g, Ppp2r5d, Prag1, Prep, Prkd2, Prkra, Prl3d1, Pten, Ptp4a2, Ptpra, Pum1, Qsox1, Rab6b, Rabgap1, Rasgef1b, Rbm25, Rell1, Retreg3, Cck, Rnase1, Rnf10, Rnf43, Rp9, Rsf1, Rtn4,
Runx2, S1pr4, Sack1d, Sbf1, Septin2, Setd1a, Setd2, Shank3, Shisa9, Sirpa, Six1, Slc12a6, Slc17a8, Slc24a4, Slc24a5, Slc27a3, Slc29a1, SLC2A14, Slc44a1, Slc44a4, Slc5a5, Slc6a1, Slc7a8, Slc9a3, Slc9a4,
Slitrk4, Smarcb1, Smarcd2, Smchd1, Smim8, Snap25, Snx14, Sorbs2, Spock1, Spop, Spred3, Sra1, Srgap3, Srr, Srsf11, Stard10, Stbd1, Stim2, Strbp, Stxbp5l, Sun1, Syngap1, Tanc2, Tax1bp3, Tbck,
Me1, Tcf4, Tead1, Thop1, Thtpa, Timp2, Tlcd3b, Tle4, Tmem108, Tmem138, Tmem145, Tmem222, Tmem51, Tmod2, Tmprss6, Tmtc4, Tnfrsf11b, Tox, Tprn, Trappc2, Trappc2l, Trdmt1, Trib2, Trim67, Trp53inp2,
Tspan13, Tspoap1, Tspyl2, Ttc28, Tulp3, Twist1, Tyrobp, Ube3c, Ubox5, Ubqln4, Upf3b, Usp29, Usp38, Usp53, Vdr, Vgf, Vps37d, Wbp1l, Wdr62, Ypel2, Ywhaz, Zbtb16, Zdhhc17, Zdhhc24, Zdhhc8,
Zfp260, Zfp280d, Zfp521, Zfp609, Zfp787, Zfp804a, Zgpat, Zic2, Zmym2
